Organism: Homo sapiens
Source: Enrichr library Rare Diseases AutoRIF ARCHS4 Predictions
Set type: genes associated with a disease
Resource: https://amp.pharm.mssm.edu/geneshot/

Genes (200):
AC138969.4, ACAP3, ACIN1, ADAMTS10, ADAMTS7, ADPRHL1, AFDN, AFF4, AGAP1, AGO2, AK1, ALPK3, AMOTL1, ANKRD11, ANKRD17, ARHGAP33, ARHGAP35, ARID1A, ARVCF, ATN1, ATP2A1, ATP2A2, B4GALNT4, BMPR2, CACNA1H,
CACNA2D1, CAND2, CDC42BPB, CELF3, CELSR3, CEP170, CHD4, CIC, CICP14, CLASP1, CORO6, CRAMP1, CREBBP, CSNK1E, CSPG4P13, DAB2IP, DBN1, DCHS1, DES, DIP2C, DMPK, DNAAF9, DST, DYNC1H1, EIF4G3,
EP300, EP400, EXTL3, FAM168A, FBP2, FHL1, FHOD3, FOXK1, FYCO1, GRIP2, GTF2I, HECTD4, HERC1, HERC2, HERC2P2, HIPK2, HUWE1, IGSF9B, INTS3, JAG2, JPH2, KDM6B, KIF13A, KIF1B, KMT2B,
KMT2D, LDB3, LENG8, LLGL1, LMTK2, MACF1, MAFA, MAP4, MAPK8IP3, MAPKBP1, MAST2, MCF2L, MECP2, MEGF8, MGRN1, MICAL3, MPDZ, MPRIP, MTCL2, MTOR, MYBPC1, MYL3, MYO18A, MYOM1, MYOM3,
NCKAP5L, NCOA6, NCOR2, NEO1, NEURL4, NFE2L1, NISCH, NPIPA1, NR2C2, NUMA1, NUTM2A, OBSCN, PACS2, PCBP4, PCNT, PDE4DIP, PFKM, PGAM2, PHF2, PHLDB1, PHRF1, PINK1, PKD1, PKD1P1, PKD1P5,
PKD1P6, PLCG1, PLEKHG5, PLXNA1, PLXNA2, PLXNA3, POGZ, POLR2A, PRR12, PRR36, PRRC2A, PRRC2B, PTP4A3, PTPN3, PTPRB, PTPRS, RABGAP1, RAI1, RALGDS, RASA4, RASA4B, RERE, RP11-1212A22.1, RP11-274B21.2, RP11-958N24.1,
RYR1, SBF1, SEMA6C, SETBP1, SFPQ, SGSM2, SH3PXD2A, SIN3B, SMARCC2, SMYD1, SPAG9, SPEG, SPTAN1, SPTBN1, SRCAP, SREBF2, SRL, SRRM2, STAC3, SVIL, SYNGAP1, SYNM, SYNPO, TACC2, TAOK2,
TBC1D14, TCF20, TENM3, TNPO2, TNRC18, TRIO, TRIP12, TRRAP, TSC2, TTN, UBR3, UBR4, UNC45B, USP13, USP22, WDFY3, WDTC1, WNK1, WNK2, YLPM1, YTHDF3, ZBTB47, ZMIZ1, ZSWIM8, ZYG11B

Set: Chromosome 4 monosomy 4q
